Organism: Macaca mulatta
Source: Gene Ontology annotations
Aspect: molecular function
Evidence codes: IEA electronic annotation

Genes annotated directly (2):
- NECAB2 (N-terminal EF-hand calcium binding protein 2): enables, IEA
- PRNP (prion protein): enables, IEA

GO term: type 5 metabotropic glutamate receptor binding
Binding to a type 5 metabotropic glutamate receptor.
Identifier: GO:0031802
Parent terms: is a G protein-coupled glutamate receptor binding
